PHC1
Homo sapiens, Enrichr library BioPlex 2017

Set type: proteins that physically interact with the named protein or belong to its complex
Resource: http://bioplex.hms.harvard.edu/

Genes (18):
- BMI1 (BMI1 proto-oncogene, polycomb ring finger)
- CBX2 (chromobox 2)
- CBX4 (chromobox 4)
- CBX6 (chromobox 6)
- CBX7 (chromobox 7)
- CBX8 (chromobox 8)
- COMMD3-BMI1 (COMMD3-BMI1 readthrough)
- CSNK2A1 (casein kinase 2 alpha 1)
- NPTXR (neuronal pentraxin receptor)
- PCGF2 (polycomb group ring finger 2)
- PHC2 (polyhomeotic homolog 2)
- PHC3 (polyhomeotic homolog 3)
- RING1 (ring finger protein 1)
- RNF2 (ring finger protein 2)
- SCMH1 (Scm polycomb group protein homolog 1)
- SCML1 (Scm polycomb group protein like 1)
- SFMBT2 (Scm like with four mbt domains 2)
- TRPM3 (transient receptor potential cation channel subfamily M member 3)
